Organism: Homo sapiens
Source: Enrichr library Rummagene transcription factors
Set type: gene sets mined from supplementary tables of open-access papers
Resource: https://rummagene.com/

Genes (14):
- ABTB2 (ankyrin repeat and BTB domain containing 2)
- BCL9 (BCL9 transcription coactivator)
- EPB41L4B (erythrocyte membrane protein band 4.1 like 4B)
- FIGN (fidgetin, microtubule severing factor)
- GABRA1 (gamma-aminobutyric acid type A receptor subunit alpha1)
- KCNQ3 (potassium voltage-gated channel subfamily Q member 3)
- MYH14 (myosin heavy chain 14)
- NR4A2 (nuclear receptor subfamily 4 group A member 2)
- NTRK2 (neurotrophic receptor tyrosine kinase 2)
- PBX3 (PBX homeobox 3)
- RXRA (retinoid X receptor alpha)
- SLC6A19 (solute carrier family 6 member 19)
- TBX2 (T-box transcription factor 2)
- TMEM72 (transmembrane protein 72)

Gene set: PMC7940623-41467 2021 21725 MOESM11 ESM.xlsx-Extended Data Table 9 regulons-TBX3 TBX3
Study: PMC7940623
